Organism: Homo sapiens
Source: Enrichr library Jensen DISEASES
Set type: genes associated with a disease
Resource: http://diseases.jensenlab.org/

Genes (18):
ACKR1, ADSS2, CD4, CD40LG, CD79A, CD8A, FLT3LG, GUK1, GYPC, HVCN1, IFNA1, IFNB1, IRF3, NECTIN1, PPM1M, TLR3, TNFRSF14, UNC93B1

Set: Herpes simplex
